decidua
Homo sapiens, TISSUES (Jensen lab), knowledge channel; confidence from 1 to 5

1: The part of the mucous membrane lining the uterus that in higher placental mammals undergoes special modifications in preparation for and during pregnancy and is cast off at parturition. 2: The part of the mucous membrane of the uterus cast off in the process of menstruation.

Identifier: BTO:0001360
Parent terms: part of cervical mucosa
Aspect: BrendaTissueOBO

Genes annotated directly (2):
- IGFBP1 (insulin like growth factor binding protein 1): confidence 4, UniProtKB-RC
- PAEP (progestagen associated endometrial protein): confidence 4, UniProtKB-RC
